Organism: Mus musculus
Source: Alliance of Genome Resources disease annotations
Evidence codes: IEA electronic annotation

Associated genes (1):
- Slc39a13 (solute carrier family 39 (metal ion transporter), member 13): implicated via orthology, IEA based on SLC39A13 (Hsa)

Disease: Ehlers-Danlos syndrome spondylodysplastic type 3
An Ehlers-Danlos syndrome that has material basis in homozygous mutation in the zinc transporter gene SLC39A13 on chromosome 11p11 and that is characterized by short stature, hyperelastic skin and hypermobile joints, protuberant eyes with bluish sclerae, finely wrinkled palms, and characteristic radiologic features.
Identifier: DOID:0080739
Synonyms: EHLERS-DANLOS SYNDROME, SPONDYLOCHEIRODYSPLASTIC TYPE; SCD-EDS; SCDEDS; SLC39A13-RELATED CONDITION; spondylocheirodysplasia, Ehlers-Danlos syndrome-like
Parent terms: is a Ehlers-Danlos syndrome; is a osteochondrodysplasia
